Organism: Homo sapiens
Source: DrugCentral

Targets (11):
- PTPN1 (protein tyrosine phosphatase non-receptor type 1): pIC50 4.34; enzyme
- CES2 (carboxylesterase 2): pIC50 4.16; enzyme
- PTPN11 (protein tyrosine phosphatase non-receptor type 11): pIC50 5.02; enzyme
- HSD11B1 (hydroxysteroid 11-beta dehydrogenase 1): pIC50 8.07; enzyme
- AKR1B10 (aldo-keto reductase family 1 member B10): pIC50 5.31; enzyme
- PTPN6 (protein tyrosine phosphatase non-receptor type 6): pIC50 4.18; enzyme
- ALOX5 (arachidonate 5-lipoxygenase): pIC50 4.61; enzyme
- PRKCH (protein kinase C eta): pKd 6.6; kinase
- HSD11B2 (hydroxysteroid 11-beta dehydrogenase 2): pIC50 8.91; enzyme
- HMGB1 (high mobility group box 1): pKd 4.06; nuclear other
- CES1 (carboxylesterase 1): pIC50 4.68; enzyme

Compound: enoxolone
